# Lipid digestion, mobilization, and transport

Organism: Homo sapiens
Source: Harmonizome dataset Reactome Pathways 2014
Set type: pathway

Genes (50):
- A2M (alpha-2-macroglobulin)
- ABCA1 (ATP binding cassette subfamily A member 1)
- ABCG1 (ATP binding cassette subfamily G member 1)
- ABCG5 (ATP binding cassette subfamily G member 5)
- ABCG8 (ATP binding cassette subfamily G member 8)
- ABHD5 (abhydrolase domain containing 5, lysophosphatidic acid acyltransferase)
- ALB (albumin)
- AMN (amnion associated transmembrane protein)
- APOA1 (apolipoprotein A1)
- APOA2 (apolipoprotein A2)
- APOA4 (apolipoprotein A4)
- APOA5 (apolipoprotein A5)
- APOB (apolipoprotein B)
- APOC2 (apolipoprotein C2)
- APOC3 (apolipoprotein C3)
- APOE (apolipoprotein E)
- APOF (apolipoprotein F)
- BMP1 (bone morphogenetic protein 1)
- CAV1 (caveolin 1)
- CEL (carboxyl ester lipase)
- CETP (cholesteryl ester transfer protein)
- CLPS (colipase)
- CUBN (cubilin)
- FABP4 (fatty acid binding protein 4)
- HSPG2 (heparan sulfate proteoglycan 2)
- LCAT (lecithin-cholesterol acyltransferase)
- LDLR (low density lipoprotein receptor)
- LDLRAP1 (low density lipoprotein receptor adaptor protein 1)
- LIPC (lipase C, hepatic type)
- LIPE (lipase E, hormone sensitive type)
- LPA (lipoprotein(a))
- LPL (lipoprotein lipase)
- MGLL (monoglyceride lipase)
- MTTP (microsomal triglyceride transfer protein)
- NPC1L1 (NPC1 like intracellular cholesterol transporter 1)
- P4HB (prolyl 4-hydroxylase subunit beta)
- PLIN1 (perilipin 1)
- PLTP (phospholipid transfer protein)
- PNLIP (pancreatic lipase)
- PNLIPRP1 (pancreatic lipase related protein 1)
- PNLIPRP2 (pancreatic lipase related protein 2 (gene/pseudogene))
- PPP1CA (protein phosphatase 1 catalytic subunit alpha)
- PPP1CB (protein phosphatase 1 catalytic subunit beta)
- PPP1CC (protein phosphatase 1 catalytic subunit gamma)
- PRKACA (protein kinase cAMP-activated catalytic subunit alpha)
- PRKACB (protein kinase cAMP-activated catalytic subunit beta)
- PRKACG (protein kinase cAMP-activated catalytic subunit gamma)
- SAR1B (secretion associated Ras related GTPase 1B)
- SCARB1 (scavenger receptor class B member 1)
- SDC1 (syndecan 1)

Link: http://www.reactome.org/PathwayBrowser/#/R-HSA-73923
